urate oxidase activity
Danio rerio, Gene Ontology annotations

Catalysis of the reaction: urate + O2 + H2O = 5-hydroxyisourate + H2O2.

Identifier: GO:0004846
Parent terms: is a oxidoreductase activity, acting on other nitrogenous compounds as donors, oxygen as acceptor
Aspect: molecular function
Evidence codes: IBA biological aspect of ancestor; IDA direct assay; IEA electronic annotation; IMP mutant phenotype

Genes annotated directly (1):
- uox (urate oxidase): enables, IDA PMID:26349049; IDA PMID:27922051; IMP PMID:27922051; IDA PMID:28508122; 2 more
